Organism: Rattus norvegicus
Source: Gene Ontology annotations
Aspect: molecular function
Evidence codes: IEA electronic annotation; ISO sequence orthology

Genes annotated directly (1):
- Rnf20 (ring finger protein 20): enables, IEA; ISO

GO term: histone H2B C-terminal K residue ubiquitin ligase activity
Catalysis of the transfer of a ubiquitin molecule to a histone 2B at the conserved C-terminal lysine (K) residue. The last K residue is at position 119 in fission yeast, 123 in budding yeast, and 120 in mammals.
Identifier: GO:0140850
Synonyms: histone H2B conserved C-terminal lysine ubiquitin ligase activity; histone H2B-K120 ubiquitin ligase activity; histone H2BK120 ubiquitin ligase activity; histone ubiquitin ligase activity (H2B-K120 specific)
Parent terms: is a histone H2B ubiquitin ligase activity
